Organism: Caenorhabditis elegans
Source: WormEnrichr library Phenotype AutoRIF Predicted zscore
Set type: genes predicted for the term from their co-expression with genes already linked to it

Genes (200):
panl-3, rae-1, lsd-1, ing-3, spdl-1, mig-14, pid-3, bir-1, citk-2, fbxc-51, fzy-1, cdl-1, hsr-9, rsp-2, unc-71, C35E7.5, ulp-2, attf-2, rnp-4, sam-4, rnr-1, meg-3, hcp-4, bra-2, ced-4,
mcm-10, grp-1, hcf-1, lex-1, Y14H12B.2, swsn-6, rsp-4, cfim-1, swan-1, ced-9, tba-2, F26A1.1, xpo-1, let-99, snfc-5, F59E12.1, unc-85, lin-54, let-418, wdr-5.1, hcp-2, tba-1, gsox-1, Y4C6B.1, jhdm-1,
T19H12.2, nmat-2, efl-1, F54D5.5, sup-17, gsp-2, scc-3, plk-1, K05C4.7, ccr-4, swsn-7, tebp-1, pabp-2, sut-6, dnj-23, psf-3, EEED8.15, gpr-2, npp-10, lin-53, pola-1, C01G6.3, drsh-1, pole-1, tost-1,
bub-3, zen-4, F12F6.1, rif-1.1, ari-1.4, rad-51, hpl-2, bath-9, hmp-2, mcm-2, dpy-28, mcm-4, rfc-2, icp-1, cyb-1, cks-1, brc-1, lido-9, snr-4, noca-1, erh-2, chk-1, epg-6, meg-4, swsn-4,
swsn-2.2, ddx-17, cyk-4, crn-1, dscc-1, chdp-1, mei-1, nasp-2, dpff-1, mes-4, pbrm-1, hrpa-1, cdt-1, rpa-2, skp-1, fsn-1, bath-42, dnsn-1, cdc-5L, tam-1, C02B10.4, lgg-1, ccep-97, cdk-1, set-1,
ergo-1, C50B6.3, cec-5, mcm-3, hst-6, smo-1, pcmd-1, E02D9.1, sas-1, hcp-1, hel-1, scc-1, hlh-2, hda-3, unc-59, swsn-1, rpb-3, gfl-1, ubc-3, hcp-6, wee-1.3, capg-1, rfc-3, sas-6, asd-1,
phf-10, sys-1, let-49, D2024.5, npp-8, dpy-30, citk-1, Y69A2AR.28, sup-46, npp-5, ung-1, ani-1, nono-1, tag-266, B0205.1, aly-3, gtf-2H2C, inx-3, nrd-1, rsp-6, mrg-1, tres-1, mis-12, mcd-1, rha-1,
cdc-25.2, dsh-2, tbb-1, hrpr-1, ZK484.3, elof-1, T05H10.4, ska-1, sdc-1, lin-65, act-2, T07F8.4, top-2, jmjd-2, pcn-1, par-3, pqn-59, hrpf-2, emb-5, pig-1, mcm-7, orc-4, isw-1, kle-2, par-2

Gene set: cell division variant
